Organism: Homo sapiens
Source: DSigDB
Evidence: kinase inhibitor profiling, Roche panel

Targets (3):
- PTK2 (protein tyrosine kinase 2): Ki 0.630957 nM
- ROS1 (ROS proto-oncogene 1, receptor tyrosine kinase): Ki 12.5893 nM
- PTK2B (protein tyrosine kinase 2 beta): Ki 3.16228 nM

Compound: PF-562271
